# Flunarizine H1-Antihistamine Action

Organism: Mus musculus
Source: SMPDB, Enrichment Map gene sets
Note: members projected from human orthologs

Genes (8):
Itpr1, Gng2, Hrh1, Nfkb1, Gnaq, Gnb1, Plcb1, Prkcb

Identifier: SMP0061047
